GO term: gamma-tubulin small complex
Species: Drosophila melanogaster
Database: Gene Ontology annotations
Description: A complex usually comprising two gamma-tubulin molecules and two conserved non-tubulin proteins. Some gamma-tubulin small complexes are thought to be the repeating unit making up the core of the gamma-tubulin ring complex.
Identifier: GO:0008275
Synonyms: gammaTuSC
Parent terms: is a gamma-tubulin complex
Aspect: cellular component
Evidence codes: IDA direct assay; IPI physical interaction; NAS non-traceable author statement

Genes annotated directly (4):
- Grip84 (Gamma-tubulin ring protein 84): part of, IDA PMID:10037793; NAS PMID:10037793; IPI with Grip91 PMID:11134079; IPI with gammaTub23C PMID:11134079
- gammaTub23C (gamma-Tubulin at 23C): part of, NAS PMID:10037793; IPI with Grip91 PMID:11134079; IPI with Grip84 PMID:11134079
- Grip91 (Gamma-tubulin ring protein 91): part of, IDA PMID:10037793; NAS PMID:10037793; IPI with Grip84 PMID:11134079; IPI with gammaTub23C PMID:11134079
- gammaTub37C (gamma-Tubulin at 37C): part of, NAS PMID:10037793
